# GLIS2 (GLIS family zinc finger 2)

Organism: Homo sapiens
Source: TransmiR v3, ChIP-seq

Level 1: binding at a predicted promoter (188):
hsa-let-7f-2 hsa-mir-101-1 hsa-mir-10395 hsa-mir-10397 hsa-mir-10398 hsa-mir-1183 hsa-mir-1184-1 hsa-mir-12121 hsa-mir-12130 hsa-mir-12132 hsa-mir-12133 hsa-mir-12136 hsa-mir-1226 hsa-mir-1231 hsa-mir-124-1 hsa-mir-1243 hsa-mir-1255b-2 hsa-mir-1268b hsa-mir-1271 hsa-mir-129-2 hsa-mir-1296 hsa-mir-1302-10 hsa-mir-1302-3 hsa-mir-1302-5 hsa-mir-1305
hsa-mir-132 hsa-mir-15a hsa-mir-16-1 hsa-mir-1843 hsa-mir-191 hsa-mir-1910 hsa-mir-1913 hsa-mir-212 hsa-mir-219a-1 hsa-mir-2276 hsa-mir-23a hsa-mir-24-2 hsa-mir-27a hsa-mir-3085 hsa-mir-30c-1 hsa-mir-30e hsa-mir-31 hsa-mir-3120 hsa-mir-3134 hsa-mir-3140 hsa-mir-3150a hsa-mir-3155a hsa-mir-3178 hsa-mir-3180-1 hsa-mir-3188
hsa-mir-3190 hsa-mir-3193 hsa-mir-3200 hsa-mir-3202-1 hsa-mir-330 hsa-mir-339 hsa-mir-342 hsa-mir-3609 hsa-mir-3613 hsa-mir-3650 hsa-mir-3658 hsa-mir-3671 hsa-mir-3714 hsa-mir-378a hsa-mir-3919 hsa-mir-3943 hsa-mir-425 hsa-mir-4258 hsa-mir-4285 hsa-mir-4292 hsa-mir-4296 hsa-mir-4308 hsa-mir-4312 hsa-mir-4320 hsa-mir-4422
hsa-mir-4428 hsa-mir-4453 hsa-mir-4477a hsa-mir-4486 hsa-mir-4500 hsa-mir-4501 hsa-mir-4514 hsa-mir-4515 hsa-mir-4516 hsa-mir-4517 hsa-mir-4519 hsa-mir-4520-2 hsa-mir-4522 hsa-mir-4530 hsa-mir-4641 hsa-mir-4654 hsa-mir-4665 hsa-mir-4666a hsa-mir-4667 hsa-mir-4672 hsa-mir-4680 hsa-mir-4688 hsa-mir-4698 hsa-mir-4709 hsa-mir-4710
hsa-mir-4726 hsa-mir-4729 hsa-mir-4731 hsa-mir-4734 hsa-mir-4785 hsa-mir-4793 hsa-mir-4794 hsa-mir-486-1 hsa-mir-4999 hsa-mir-5002 hsa-mir-5004 hsa-mir-5089 hsa-mir-5188 hsa-mir-5191 hsa-mir-548aq hsa-mir-548aw hsa-mir-548b hsa-mir-548e hsa-mir-548f-3 hsa-mir-548j hsa-mir-548n hsa-mir-556 hsa-mir-5584 hsa-mir-563 hsa-mir-5690
hsa-mir-5692c-2 hsa-mir-5787 hsa-mir-579 hsa-mir-582 hsa-mir-598 hsa-mir-604 hsa-mir-607 hsa-mir-6077 hsa-mir-6083 hsa-mir-615 hsa-mir-616 hsa-mir-617 hsa-mir-618 hsa-mir-619 hsa-mir-624 hsa-mir-626 hsa-mir-632 hsa-mir-634 hsa-mir-6501 hsa-mir-6506 hsa-mir-6508 hsa-mir-6511a-1 hsa-mir-6516 hsa-mir-6529 hsa-mir-661
hsa-mir-670 hsa-mir-6716 hsa-mir-6736 hsa-mir-6738 hsa-mir-6754 hsa-mir-6770-1 hsa-mir-6782 hsa-mir-6787 hsa-mir-6791 hsa-mir-6794 hsa-mir-6796 hsa-mir-6818 hsa-mir-6821 hsa-mir-6829 hsa-mir-6832 hsa-mir-6833 hsa-mir-6859-2 hsa-mir-6868 hsa-mir-6871 hsa-mir-6880 hsa-mir-6886 hsa-mir-6889 hsa-mir-7109 hsa-mir-7161 hsa-mir-7855
hsa-mir-8057 hsa-mir-8064 hsa-mir-8082 hsa-mir-8085 hsa-mir-8089 hsa-mir-9-2 hsa-mir-92b hsa-mir-938 hsa-mir-943 hsa-mir-9718 hsa-mir-98 hsa-mir-9851 hsa-mir-9899

Level 2: binding at a promoter supported by high-throughput data (219):
hsa-mir-940, hsa-mir-5010, hsa-mir-580, hsa-mir-374a, hsa-mir-553, hsa-mir-4639, hsa-mir-3175, hsa-mir-3192, hsa-mir-6751, hsa-let-7f-1, hsa-mir-503, hsa-mir-4751, hsa-mir-641, hsa-mir-6803, hsa-mir-6807, hsa-mir-6882, hsa-mir-1224, hsa-mir-4707, hsa-mir-374b, hsa-mir-6831, hsa-mir-196a-1, hsa-mir-186, hsa-mir-1273d, hsa-mir-612, hsa-mir-3199-2,
hsa-mir-6824, hsa-mir-1322, hsa-mir-6741, hsa-mir-630, hsa-mir-4458, hsa-mir-4738, hsa-mir-5682, hsa-mir-6735, hsa-mir-4642, hsa-mir-7106, hsa-mir-324, hsa-mir-550a-2, hsa-mir-551b, hsa-mir-1307, hsa-mir-96, hsa-mir-6894, hsa-mir-1292, hsa-mir-1303, hsa-mir-7705, hsa-mir-8072, hsa-mir-5585, hsa-mir-6729, hsa-mir-586, hsa-mir-6759, hsa-mir-548at,
hsa-mir-3926-1, hsa-mir-1236, hsa-mir-581, hsa-mir-3659, hsa-mir-4762, hsa-mir-6726, hsa-mir-6125, hsa-mir-4653, hsa-mir-6802, hsa-mir-3121, hsa-mir-8055, hsa-mir-4750, hsa-mir-30b, hsa-mir-4749, hsa-mir-183, hsa-mir-555, hsa-mir-421, hsa-mir-1178, hsa-mir-1180, hsa-mir-3116-1, hsa-mir-3158-1, hsa-mir-614, hsa-mir-106b, hsa-mir-340, hsa-mir-30d,
hsa-mir-450a-1, hsa-mir-5687, hsa-mir-3677, hsa-mir-450b, hsa-mir-6879, hsa-mir-4459, hsa-mir-5047, hsa-mir-3652, hsa-mir-542, hsa-mir-4747, hsa-mir-424, hsa-mir-4452, hsa-mir-8075, hsa-mir-93, hsa-mir-4733, hsa-mir-562, hsa-mir-5697, hsa-mir-4753, hsa-mir-4744, hsa-mir-378d-2, hsa-mir-4512, hsa-mir-590, hsa-mir-4659a, hsa-mir-6784, hsa-mir-4474,
hsa-mir-7-1, hsa-mir-103a-1, hsa-mir-6755, hsa-mir-3183, hsa-mir-4803, hsa-mir-450a-2, hsa-mir-26a-2, hsa-mir-4647, hsa-mir-558, hsa-mir-182, hsa-mir-4499, hsa-mir-6804, hsa-mir-6895, hsa-mir-609, hsa-mir-4504, hsa-mir-33a, hsa-mir-6075, hsa-mir-4786, hsa-mir-3691, hsa-mir-5008, hsa-mir-567, hsa-mir-942, hsa-mir-6767, hsa-mir-3684, hsa-mir-4781,
hsa-mir-4771-2, hsa-mir-2110, hsa-mir-4769, hsa-mir-593, hsa-mir-6854, hsa-mir-4434, hsa-mir-1294, hsa-mir-6855, hsa-mir-548ac, hsa-mir-3614, hsa-mir-6728, hsa-mir-6786, hsa-mir-3128, hsa-mir-548c, hsa-mir-4634, hsa-mir-6801, hsa-mir-3064, hsa-mir-6843, hsa-mir-6734, hsa-mir-8077, hsa-mir-320a, hsa-mir-548h-3, hsa-mir-6721, hsa-mir-6779, hsa-mir-605,
hsa-mir-623, hsa-mir-4721, hsa-let-7d, hsa-mir-1285-1, hsa-mir-484, hsa-let-7a-1, hsa-mir-4438, hsa-mir-3939, hsa-mir-550a-1, hsa-mir-4470, hsa-mir-6870, hsa-mir-548al, hsa-mir-3173, hsa-mir-4467, hsa-mir-1182, hsa-mir-6790, hsa-mir-4797, hsa-mir-1281, hsa-mir-6719, hsa-mir-3135a, hsa-mir-3912, hsa-mir-3162, hsa-mir-5088, hsa-mir-4677, hsa-mir-4295,
hsa-mir-3692, hsa-mir-4473, hsa-mir-2277, hsa-mir-6885, hsa-mir-6797, hsa-mir-6875, hsa-mir-25, hsa-mir-5588, hsa-mir-6840, hsa-mir-6864, hsa-mir-198, hsa-mir-545, hsa-mir-1908, hsa-mir-591, hsa-mir-326, hsa-mir-6780b, hsa-mir-1915, hsa-mir-6785, hsa-mir-6774, hsa-mir-4742, hsa-mir-3122, hsa-let-7g, hsa-mir-103a-2, hsa-mir-4655, hsa-mir-6766,
hsa-mir-5706, hsa-mir-2909, hsa-mir-6892, hsa-mir-6515, hsa-mir-5090, hsa-mir-548k, hsa-mir-1278, hsa-mir-1181, hsa-mir-3909, hsa-mir-101-2, hsa-mir-3917, hsa-mir-6859-3, hsa-mir-636, hsa-mir-1289-1, hsa-mir-922, hsa-mir-1249, hsa-mir-6865, hsa-let-7i, hsa-mir-1256
